# galactosemia

Organism: Rattus norvegicus
Source: Alliance of Genome Resources disease annotations
Evidence codes: IEA electronic annotation; IEP expression pattern

A carbohydrate metabolic disorder that involves a defect in galactose metabolism resulting in toxic levels of galactose 1-phosphate in various tissues.

Associated genes (5):
- Ddit3 (DNA-damage inducible transcript 3): marker, IEP PMID:16936110
- Akr1b1 (aldo-keto reductase family 1 member B1): marker, IEP PMID:16936110
- Gale (UDP-galactose-4-epimerase): implicated via orthology, IEA based on GAL10 (Sce), Gale (Dme), gale-1 (Cel)
- Cryaa (crystallin, alpha A): marker, IEP PMID:1707863
- Galt (galactose-1-phosphate uridylyltransferase): implicated via orthology, IEA based on GAL7 (Sce), Galt (Dme), Galt (Mmu), galt (Dre)

Further genes annotated to more specific terms (2):
Galk1, Galm

Identifier: DOID:9870
Synonyms: DEFICIENCY OF UDPGLUCOSE-HEXOSE-1-PHOSPHATE URIDYLYLTRANSFERASE; galactosaemia; galactose intolerance; galactosemias; UDPGlucose Hexose 1 Phosphate Uridylyltransferase Deficiency; UTP Hexose 1 Phosphate Uridylyltransferase Deficiency
Parent terms: is a carbohydrate metabolic disorder; is a Metabolic Brain Diseases, Inborn
Child terms with annotated genes: galactosemia 4 (1); galactose epimerase deficiency (1); classic galactosemia (1); galactokinase deficiency (1)
